cataract 12 multiple types
Homo sapiens, GenCC gene-disease validity submissions

Identifier: MONDO:0012701

Genes (1):
- BFSP2 (beaded filament structural protein 2): moderate (autosomal dominant, Ambry Genetics); strong (autosomal dominant, Labcorp Genetics (formerly Invitae)) PMID:10729115 PMID:10739768; definitive (autosomal dominant, G2P) PMID:10634598 PMID:10729115; definitive (autosomal recessive, G2P) PMID:10634598 PMID:10729115; 1 more
